# dorsal/ventral axis specification

Organism: Mus musculus
Source: Gene Ontology annotations
Aspect: biological process
Evidence codes: IDA direct assay; IEA electronic annotation; IMP mutant phenotype; ISO sequence orthology

The establishment, maintenance and elaboration of the dorsal/ventral axis. The dorsal/ventral axis is defined by a line that runs orthogonal to both the anterior/posterior and left/right axes. The dorsal end is defined by the upper or back side of an organism. The ventral end is defined by the lower or front side of an organism.

Genes annotated directly (11):
- Axin1 (axin 1): acts upstream of or within, IDA PMID:10330403; ISO PMID:17681137
- Axin2 (axin 2): involved in, ISO
- Bmpr1a (bone morphogenetic protein receptor, type 1A): acts upstream of or within, IMP (occurs in hindlimb bud ectoderm) PMID:12923052
- Ctnnb1 (catenin beta 1): acts upstream of or within, IMP (occurs in hindlimb bud ectoderm) PMID:12923052
- Lrp6 (low density lipoprotein receptor-related protein 6): acts upstream of or within, IMP PMID:18985738
- Mdfi (MyoD family inhibitor): involved in, IMP PMID:11238923
- Pax6 (paired box 6): acts upstream of or within, IMP PMID:10588713
- Senp2 (SUMO/sentrin specific peptidase 2): involved in, ISO
- Sfrp1 (secreted frizzled-related protein 1): involved in, IEA; ISO
- Vax2 (ventral anterior homeobox 2): acts upstream of or within, IMP PMID:11830578; IMP PMID:11830579
- Wnt3 (WNT family member 3): acts upstream of or within, IMP (occurs in forelimb bud) PMID:12569130; IMP (occurs in hindlimb bud) PMID:12569130

Further genes annotated to more specific terms (2):
Smad2, Smad6

Identifier: GO:0009950
Synonyms: dorsal-ventral axis specification; dorsoventral axis specification
Parent terms: is a axis specification; part of dorsal/ventral pattern formation
Child terms with annotated genes: zygotic specification of dorsal/ventral axis (2)
